Gene list: regulation of stem cell proliferation (GO:0072091)
Species: Drosophila melanogaster
Database: FlyEnrichr library GO Biological Process GeneRIF Predicted zscore
Set type: genes predicted for the term from their co-expression with genes already linked to it

Genes (29):
ADD1, AGO1, brat, chif, chm, CtBP, CycE, Delta, fs(1)h, fz, grh, Gug, jing, mnb, nmo, numb, Pc, pon, S, sdk, seq, Set8, spen, sstn, stau,
Utx, wde, Wnt5, zld
